Organism: Mus musculus
Source: Alliance of Genome Resources disease annotations
Evidence codes: IEA electronic annotation

Associated genes (1):
- Fkbp6 (FK506 binding protein 6): implicated via orthology, IEA based on FKBP6 (Hsa)

Disease: spermatogenic failure 77
A spermatogenic failure characterized by extreme oligozoospermia or azoospermia that has material basis in homozygous or compound heterozygous mutation in the FKBP6 gene on chromosome 7q11.23.
Identifier: DOID:0070576
Synonyms: SPGF77
Parent terms: is a autosomal recessive disease; is a spermatogenic failure
